# intercellular bridge

Organism: Mus musculus
Source: Gene Ontology annotations
Aspect: cellular component
Evidence codes: IBA biological aspect of ancestor; IDA direct assay; IEA electronic annotation; ISO sequence orthology; ISS sequence or structural similarity

A direct connection between the cytoplasm of two cells that is formed following the completion of cleavage furrow ingression during cell division. They are usually present only briefly prior to completion of cytokinesis. However, in some cases, such as the bridges between germ cells during their development, they become stabilised.

Genes annotated directly (9):
- Arhgap33os (Rho GTPase activating protein 33, opposite strand): is active in, IBA
- Cd34 (CD34 antigen): located in, ISS; IEA; ISO
- Cep55 (centrosomal protein 55): located in, IDA (part of male germ cell; part of testis) PMID:20176808; IDA (part of spermatocyte; part of testis) PMID:20186884
- Kif23 (kinesin family member 23): located in, IDA (part of spermatocyte; part of testis) PMID:20186884
- Klhdc8b (kelch domain containing 8B): is active in, IBA | located in, ISS; IEA; ISO
- Pcnt (pericentrin (kendrin)): located in, IDA (part of spermatocyte; part of testis) PMID:20186884
- Rbm44 (RNA binding motif protein 44): located in, IDA PMID:21364893
- Tex14 (testis expressed gene 14 intercellular bridge forming factor): is active in, IBA | located in, IDA PMID:16549803; IDA PMID:17383626; IDA (part of male germ cell; part of testis) PMID:20176808
- Unc119 (unc-119 lipid binding chaperone): is active in, IBA | located in, ISS; IEA; ISO

Genes annotated directly: located in, ISO (75):
- Acot12 (acyl-CoA thioesterase 12)
- Adrb2 (adrenergic receptor, beta 2)
- Aox1 (aldehyde oxidase 1)
- Apc2 (APC regulator of WNT signaling pathway 2)
- Cdc6 (cell division cycle 6)
- Cdc7 (cell division cycle 7)
- Cdca8 (cell division cycle associated 8)
- Cenpe (centromere protein E)
- Cep131 (centrosomal protein 131)
- Chrna2 (cholinergic receptor nicotinic alpha 2 subunit)
- Cops2 (COP9 signalosome subunit 2)
- Cyth4 (cytohesin 4)
- Dnajc8 (DnaJ heat shock protein family (Hsp40) member C8)
- Dnali1 (dynein, axonemal, light intermediate polypeptide 1)
- Dusp11 (dual specificity phosphatase 11 (RNA/RNP complex 1-interacting))
- Dzip1l (DAZ interacting protein 1-like)
- Eaf1 (ELL associated factor 1)
- Eml4 (echinoderm microtubule associated protein like 4)
- Epb41 (erythrocyte membrane protein band 4.1)
- Esrra (estrogen related receptor, alpha)
- Fam50b (family with sequence similarity 50, member B)
- Fan1 (FANCD2/FANCI-associated nuclease 1)
- Fkbp6 (FK506 binding protein 6)
- Flnc (filamin C, gamma)
- Gpx2 (glutathione peroxidase 2)
- Haus3 (HAUS augmin-like complex, subunit 3)
- Hnf4g (hepatocyte nuclear factor 4, gamma)
- Hsd3b1 (hydroxy-delta-5-steroid dehydrogenase, 3 beta- and steroid delta-isomerase 1)
- Hsd3b2 (hydroxy-delta-5-steroid dehydrogenase, 3 beta- and steroid delta-isomerase 2)
- Hsd3b3 (hydroxy-delta-5-steroid dehydrogenase, 3 beta- and steroid delta-isomerase 3)
- Hsd3b4 (hydroxy-delta-5-steroid dehydrogenase, 3 beta- and steroid delta-isomerase 4)
- Hsd3b5 (hydroxy-delta-5-steroid dehydrogenase, 3 beta- and steroid delta-isomerase 5)
- Hsd3b6 (hydroxy-delta-5-steroid dehydrogenase, 3 beta- and steroid delta-isomerase 6)
- Ift88 (intraflagellar transport 88)
- Jpt1 (Jupiter microtubule associated homolog 1)
- Kcnv1 (potassium channel, subfamily V, member 1)
- Kics2 (KICSTOR subunit 2)
- Kif20a (kinesin family member 20A)
- Kif20b (kinesin family member 20B)
- Kmt5b (lysine methyltransferase 5B)
- Krr1 (KRR1 small subunit processome component)
- Mical3 (microtubule associated monooxygenase, calponin and LIM domain containing 3)
- Ncaph2 (non-SMC condensin II complex, subunit H2)
- Nek2 (NIMA (never in mitosis gene a)-related expressed kinase 2)
- Ngrn (neugrin, neurite outgrowth associated)
- Nisch (nischarin)
- Nudcd2 (NudC domain containing 2)
- Nupr1 (nuclear protein transcription regulator 1)
- Olfm4 (olfactomedin 4)
- Parp3 (poly (ADP-ribose) polymerase family, member 3)
- Phlpp2 (PH domain and leucine rich repeat protein phosphatase 2)
- Pik3r4 (phosphoinositide-3-kinase regulatory subunit 4)
- Pknox2 (Pbx/knotted 1 homeobox 2)
- Ppp1r13l (protein phosphatase 1, regulatory subunit 13 like)
- Prc1 (protein regulator of cytokinesis 1)
- Prkci (protein kinase C, iota)
- Pycr3 (pyrroline-5-carboxylate reductase 3)
- Rab11fip3 (RAB11 family interacting protein 3 (class II))
- Rbm18 (RNA binding motif protein 18)
- Rfxank (regulatory factor X-associated ankyrin-containing protein)
- Rpgrip1 (retinitis pigmentosa GTPase regulator interacting protein 1)
- Sack1d (scaffolding CK1 anchoring protein D)
- Septin7 (septin 7)
- Setx (senataxin)
- Ska1 (spindle and kinetochore associated complex subunit 1)
- Snrnp25 (small nuclear ribonucleoprotein 25 (U11/U12))
- Spesp1 (sperm equatorial segment protein 1)
- Sra1 (steroid receptor RNA activator 1)
- Tmem9 (transmembrane protein 9)
- Trim45 (tripartite motif-containing 45)
- Tubb2b (tubulin, beta 2B class IIB)
- Tubb4b (tubulin, beta 4B class IVB)
- Tubb6 (tubulin, beta 6 class V)
- Usb1 (U6 snRNA biogenesis 1)
- Wapl (WAPL cohesin release factor)

Genes annotated directly: located in, IEA; ISO (23):
- 1110059G10Rik (RIKEN cDNA 1110059G10 gene)
- Anapc7 (anaphase promoting complex subunit 7)
- Arl13b (ADP-ribosylation factor-like 13B)
- Birc5 (baculoviral IAP repeat-containing 5)
- Dctn1 (dynactin 1)
- Dpysl2 (dihydropyrimidinase-like 2)
- Ift43 (intraflagellar transport 43)
- Kif18a (kinesin family member 18A)
- Klhl22 (kelch-like 22)
- Klhl4 (kelch-like 4)
- Mical1 (microtubule associated monooxygenase, calponin and LIM domain containing 1)
- Mtus2 (microtubule associated tumor suppressor candidate 2)
- Pcif1 (phosphorylated CTD interacting factor 1)
- Rab35 (RAB35, member RAS oncogene family)
- Rmdn3 (regulator of microtubule dynamics 3)
- Septin2 (septin 2)
- Septin9 (septin 9)
- Tpx2 (TPX2, microtubule-associated)
- Tubb1 (tubulin, beta 1 class VI)
- Tubb2a (tubulin, beta 2A class IIA)
- Tubb3 (tubulin, beta 3 class III)
- Tubb4a (tubulin, beta 4A class IVA)
- Tubb5 (tubulin, beta 5 class I)

Identifier: GO:0045171
Parent terms: is a cellular anatomical structure
